Disease: Flat occiput
Species: Homo sapiens
Database: DisGeNET, all sources
UMLS: C1837402
Class: Finding

Score 0.1 to 0.3 (45):
- ADSL (adenylosuccinate lyase)
- COL1A1 (collagen type I alpha 1 chain)
- CYP27B1 (cytochrome P450 family 27 subfamily B member 1)
- ERF (ETS2 repressor factor)
- FGFR2 (fibroblast growth factor receptor 2)
- INPPL1 (inositol polyphosphate phosphatase like 1)
- KIF11 (kinesin family member 11)
- MAN2B1 (mannosidase alpha class 2B member 1)
- OCRL (OCRL inositol polyphosphate-5-phosphatase)
- PEX1 (peroxisomal biogenesis factor 1)
- PEX6 (peroxisomal biogenesis factor 6)
- PEX10 (peroxisomal biogenesis factor 10)
- PEX12 (peroxisomal biogenesis factor 12)
- PEX13 (peroxisomal biogenesis factor 13)
- PEX14 (peroxisomal biogenesis factor 14)
- PTCH1 (patched 1)
- PEX19 (peroxisomal biogenesis factor 19)
- PEX2 (peroxisomal biogenesis factor 2)
- PEX5 (peroxisomal biogenesis factor 5)
- RPS23 (ribosomal protein S23)
- UBE3A (ubiquitin protein ligase E3A)
- VDR (vitamin D receptor)
- PEX3 (peroxisomal biogenesis factor 3)
- PEX11B (peroxisomal biogenesis factor 11 beta)
- DPM1 (dolichyl-phosphate mannosyltransferase subunit 1, catalytic)
- NRXN1 (neurexin 1)
- PEX16 (peroxisomal biogenesis factor 16)
- HUWE1 (HECT, UBA and WWE domain containing E3 ubiquitin protein ligase 1)
- TUBB3 (tubulin beta 3 class III)
- SLC35A1 (solute carrier family 35 member A1)
- MAN1B1 (mannosidase alpha class 1B member 1)
- LEMD3 (LEM domain containing 3)
- CNTNAP2 (contactin associated protein 2)
- OTUD6B (OTU deubiquitinase 6B)
- TMEM70 (transmembrane protein 70)
- PEX26 (peroxisomal biogenesis factor 26)
- MCTP2 (multiple C2 and transmembrane domain containing 2)
- EHMT1 (euchromatic histone lysine methyltransferase 1)
- WDR73 (WD repeat domain 73)
- UBE3B (ubiquitin protein ligase E3B)
- CYP2R1 (cytochrome P450 family 2 subfamily R member 1)
- AMER1 (APC membrane recruitment protein 1)
- SLC34A3 (solute carrier family 34 member 3)
- UNC80 (unc-80 subunit of NALCN channel complex)
- SH3PXD2B (SH3 and PX domains 2B)
